# actin filament bundle organization

Organism: Sus scrofa
Source: Gene Ontology annotations
Aspect: biological process
Evidence codes: IBA biological aspect of ancestor; IEA electronic annotation

A process that results in the assembly, arrangement of constituent parts, or disassembly of an actin filament bundle.

Genes annotated directly (3):
- RFLNA (refilin A): involved in, IEA; IBA
- DNM2 (dynamin 2): involved in, IEA
- RFLNB (refilin B): involved in, IEA; IBA

Further genes annotated to more specific terms (35):
- LCP1 (lymphocyte cytosolic protein 1)
- ITGB5 (integrin subunit beta 5)
- BAIAP2L1 (BAR/IMD domain containing adaptor protein 2 like 1)
- RHOD (ras homolog family member D)
- EZR (ezrin)
- MICAL1 (microtubule associated monooxygenase, calponin and LIM domain containing 1)
- BAIAP2L2 (BAR/IMD domain containing adaptor protein 2 like 2)
- FSCN2 (fascin actin-bundling protein 2, retinal)
- ADD2 (adducin 2)
- FAM171A1 (family with sequence similarity 171 member A1)
- SPIRE2 (spire type actin nucleation factor 2)
- KCTD13 (potassium channel tetramerization domain containing 13)
- PLS3 (plastin 3)
- EPS8 (EGFR pathway substrate 8, signaling adaptor)
- WASL (WASP like actin nucleation promoting factor)
- MARCKS (myristoylated alanine rich protein kinase C substrate)
- SPIRE1 (spire type actin nucleation factor 1)
- FHDC1 (FH2 domain containing 1)
- CUL3 (cullin 3)
- RHOA (ras homolog family member A)
- SHROOM1 (shroom family member 1)
- FMN1 (formin 1)
- ESPNL (espin like)
- FAM3D (FAM3 metabolism regulating signaling molecule D)
- PLS1 (plastin 1)
- AIF1 (allograft inflammatory factor 1)
- ZYX (zyxin)
- ARRB1 (arrestin beta 1)
- FMN2 (formin 2)
- FSCN1 (fascin actin-bundling protein 1)
- LUZP1 (leucine zipper protein 1)
- SRC (SRC proto-oncogene, non-receptor tyrosine kinase)
- LIMA1 (LIM domain and actin binding 1)
- TNFAIP1 (TNF alpha induced protein 1)
- PHACTR1 (phosphatase and actin regulator 1)

Identifier: GO:0061572
Parent terms: is a actin filament organization
Child terms with annotated genes: actin filament bundle assembly (35); formin-nucleated actin cable organization (5)
